Organism: Rattus norvegicus
Source: Alliance of Genome Resources disease annotations
Evidence codes: IEA electronic annotation

Associated genes (1):
- Eml1 (EMAP like 1): implicated via orthology, IEA based on Eml1 (Mmu)

Further genes annotated to more specific terms (281):
Aars1, Aars2, Acta1, Acta2, Actb, Actbl2, Actc1, Actg1, Actg1-ps4, Actg1l1, Actg2, Adarb1, Ankle2, Arf1, Arfgef2, Arx, Asns, Aspm, Atp1a2, Atr, Auts2, B3galnt2, B4gat1, Blm, Bub1,
Bub1b, Cars1, Cask, Ccdc32, Cdk18, Cdk4, Cdk5, Cdk5r1, Cdk5r2, Cdk5rap2, Cdk6, Cdon, Cecr2, Cenatac, Cenpe, Cenpf, Cenpt, Cep135, Cep152, Cep55, Cep57, Cep85l, Chka, Chkb, Cit,
Ckap2l, Cnot1, Col4a1, Col4a2, Copb1, Copb2, Cox7b, Cpap, Cradd, Crnkl1, Crppa, Csnk1a1, Csnk1d, Csnk1e, Ctag2, Ctag2l1, Ctag2l2, Ctu2, Cyp26a1, Dag1, Dcx, Dhx37, Diaph1, Diaph2, Diaph3,
Dna2, Dnmt3a, Dohh, Donson, Dph1, Dtymk, Dync1h1, Dync1i2, Efna5, Eftud2, Eif2s3, Eif2s3y, Eif5a, Ermard, Esco2, Esco2-ps2, Etnk1, Etnk2, Exoc7, Exosc1, Fam20c, Fkrp, Fktn, Flna, Flvcr1,
Flvcr2, Foxh1, Gemin4, Gli2, Gmppb, Gon4l, Gon7, Gtf3c3, Hic1, Hmgb3, Hmgb3l1, Ier3ip1-ps1, Igf1, Kat6a, Katnb1, Kcna4, Kif11, Kif14, Kif20b, Knl1, Lage3, Lamb1, Large1, Lmnb1, Lmnb2,
Lmo4, Macf1, Mad1l1, Mad2l1, Manf, Map1b, Mapkbp1, Mcph1, Med17, Meis2, Mfsd2a, Mnt, Msmo1, Mtrr, Mycn, Mycs, Nans, Nars1, Ncapd2, Ncapd3, Ncaph, Nde1, Ndel1, Nedd4l, Nhej1,
Nos1, Nos2, Nos3, Nosip, Nsd1, Nsdhl, Nsmce2, Nuak2, Nudc, Nup107, Nup133, Nup37, Ocln, Odf2, Osgep, Ovca2, Pafah1b1, Pcnt, Pdcd6ip, Pgap1, Phc1, Phgdh, Pidd1, Pign, Plaa,
Plch1, Plekhg2, Plk4, Pnkp, Pomgnt1, Pomgnt2, Pomk, Pomt1, Pomt2, Ppil1, Ppp1r15b, Prrx1, Prune1, Psat1, Psmb1, Ptch1, Ptpmt1, Pus7, Rab18, Rab3gap1, Rab3gap2, Rad50, Rbbp8, Reln, Rpgrip1l,
Rpl10, Rpl10-ps14, Rpl10l, Rrp7a, Rttn, Rxylt1, Sars1, Sass6, Shh, Six3, Slc1a4, Slc25a19, Slc9a6, Slf2, Smc5, Smpd4, Snapin, Spop, Stag2, Stambp, Stil, Tbc1d20, Tcp10b, Tgif1, Tmtc3,
Tmx2, Tp53bp2, Tp53rka, Tp53rkb, Tp73, Tprkb, Trappc10, Trappc14, Trim36, Trip13, Trmt10a, Tti1, Tuba1a, Tuba1a-ps1, Tuba1b, Tuba1c, Tuba3a, Tuba3b, Tuba4a, Tuba8, Tubal3, Tubb1, Tubb2a, Tubb2b, Tubb3,
Tubb4a, Tubb4b, Tubb5, Tubb6, Tubgcp2, Tubgcp4, Tubgcp6, Ube3b, Vps13a, Vps13b, Vps13c, Wars1, Wdfy3, Wdfy4, Wdr4, Wdr62, Wdr73, Wdr75, Wdr81, Wls, Xrcc4, Yipf5, Yrdc, Ywhae, Zeb2,
Zfp335, Zic1, Zic2, Zic3, Zic4, Zic5

Disease: congenital nervous system abnormality
Identifier: DOID:2490
Synonyms: congenital neurologic anomaly
Parent terms: is a physical disorder; is a nervous system disease
Child terms with annotated genes: lissencephaly (63); periventricular nodular heterotopia (6); anencephaly (9); neurodevelopmental disorder with structural brain abnormalities and craniofacial abnormalities (1); progressive microcephaly with simplified gyral pattern and cerebellar hypoplasia (1); subcortical band heterotopia (3); tubulinopathy (9); microcephaly (185); holoprosencephaly (22)
